Organism: Homo sapiens
Source: miEAA, NPInter mature

microRNAs (12):
- hsa-miR-125a-3p
- hsa-miR-125b-5p
- hsa-miR-1306-3p
- hsa-miR-214-5p
- hsa-miR-22-3p
- hsa-miR-31-5p
- hsa-miR-339-5p
- hsa-miR-371a-3p
- hsa-miR-4319
- hsa-miR-452-3p
- hsa-miR-4676-3p
- hsa-miR-670-5p

microRNA set: HIBCH
